Gene list: PMC6592166-thnov09p4141s4.xlsx-LC507 Up 163 sigGenes log2TE-geneSymbol
Species: Homo sapiens
Database: Enrichr library Rummagene signatures
Study: PMC6592166
Set type: gene sets mined from supplementary tables of open-access papers
Resource: https://rummagene.com/

Labelled up (164):
ADAM15, ADAMTSL4, AKNA, ANKRD16, ANKRD24, ANTKMT, ARHGAP23, ARHGAP30, ARHGDIA, ARHGEF1, ARID5A, ASPSCR1, ATG9A, ATP13A1, ATP13A2, ATP5F1D, ATP6V0E2, ATXN2L, BAIAP2, BAIAP3, BET1L, BGN, BRAT1, CARHSP1, CDHR5,
CEBPB, CENPP, CEP68, CHCHD10, CIRBP, CLDN15, CNNM3, CNOT3, COLGALT1, CTSD, CXCL14, CYB5R3, DACT3, DCPS, DEDD2, DNPH1, DPM3, DYNLL2, ESPN, FANCC, FKBP2, FKBP8, FUZ, GCGR, GDI1,
GNPTG, GPAA1, GPC1, H2BC13, HMGA1, HSF1, HSPB1, IER3, IGFBP4, INF2, IRF3, JOSD2, JUNB, KLF16, KMT2D, LEMD2, LMF1, LMF2, LRP5, LSM4, LY6E, MAP3K11, MAP7D1, MAST3, MDK,
MIB2, MIF, MLXIPL, MOB3A, MRPS26, MUC3A, MUC3B, MUC6, MYADM, MYO15B, NAA10, NBEAL2, NDUFS8, NME3, NPEPL1, NPW, NR2F1, NR4A1, OAF, OGDHL, PIAS4, PIEZO1, PNPLA2, PODN, PPP6R1,
PRAP1, PRDX5, PRR5, PTGES2, R3HDM4, RASSF1, RNF123, RNF215, RPL28, RPL36, RPLP2, RPS14, RPS15, RPS16, RPS19, RPS5, RUSC2, RXRA, SAMD4B, SBF1, SCAF1, SCAND1, SGSM3, SH3BGRL3, SHISA5,
SIGLEC10, SIGLEC11, SIGLEC16, SIGMAR1, SLC16A11, SLC22A1, SLC25A47, SLC38A10, SLC52A1, SLC52A2, SLC67A1, SOD3, SORBS3, SP5, SPON2, SRM, TCF3, TCIRG1, TECR, TMEM219, TNRC18, TOX2, TPGS1, TRIM11, TRPT1,
TTYH3, TYSND1, UNC5B, UQCC3, VAMP8, WBP2, YIF1B, YPEL3, ZFP36, ZFP36L1, ZFPL1, ZNF335, ZNF503, ZNF771
